Keratoderma, Palmoplantar
Homo sapiens, DisGeNET, all sources

UMLS: C4551675
Class: Disease or Syndrome

Score 0.3 or more (16):
AAGAB, SLURP1, GJB2, KRT1, DSG1, KRT9, GJA1, KRT10, SERPINB7, CTSC, RSPO1, KRT6C, KRT14, SMARCAD1, AQP5, SACK1G

Score 0.1 to 0.3 (129):
- DSP (desmoplakin)
- KRT16 (keratin 16)
- GJB6 (gap junction protein beta 6)
- DSC2 (desmocollin 2)
- JUP (junction plakoglobin)
- KRT2 (keratin 2)
- KRT17 (keratin 17)
- LORICRIN (loricrin cornified envelope precursor protein)
- PKP1 (plakophilin 1)
- SNAP29 (synaptosome associated protein 29)
- SASH1 (SAM and SH3 domain containing 1)
- MBTPS2 (membrane bound transcription factor peptidase, site 2)
- USB1 (U6 snRNA biogenesis phosphodiesterase 1)
- RHBDF2 (rhomboid 5 homolog 2)
- GJB4 (gap junction protein beta 4)
- ACTC1 (actin alpha cardiac muscle 1)
- ACTN2 (actinin alpha 2)
- AKT1 (AKT serine/threonine kinase 1)
- ALOX12B (arachidonate 12-lipoxygenase, 12R type)
- ATP2A2 (ATPase sarcoplasmic/endoplasmic reticulum Ca2+ transporting 2)
- BRAF (B-Raf proto-oncogene, serine/threonine kinase)
- CAST (calpastatin)
- CD28 (CD28 molecule)
- COL17A1 (collagen type XVII alpha 1 chain)
- CRYAB (crystallin alpha B)
- CSTA (cystatin A)
- CTLA4 (cytotoxic T-lymphocyte associated protein 4)
- DES (desmin)
- DKC1 (dyskerin pseudouridine synthase 1)
- DMD (dystrophin)
- DSG2 (desmoglein 2)
- FKTN (fukutin)
- FGFR2 (fibroblast growth factor receptor 2)
- FHL2 (four and a half LIM domains 2)
- KDSR (3-ketodihydrosphingosine reductase)
- HPGD (15-hydroxyprostaglandin dehydrogenase)
- ITGB4 (integrin subunit beta 4)
- KRAS (KRas proto-oncogene, GTPase)
- KRT5 (keratin 5)
- KRT6A (keratin 6A)
- KRT6B (keratin 6B)
- KRT83 (keratin 83)
- LAMA3 (laminin subunit alpha 3)
- LAMA4 (laminin subunit alpha 4)
- LAMB3 (laminin subunit beta 3)
- LAMC2 (laminin subunit gamma 2)
- MT-TS1 (mitochondrially encoded tRNA serine 1 (UCN))
- MYBPC3 (myosin binding protein C3)
- MYH6 (myosin heavy chain 6)
- MYH7 (myosin heavy chain 7)
- PARN (poly(A)-specific ribonuclease)
- ENPP1 (ectonucleotide pyrophosphatase/phosphodiesterase 1)
- PEPD (peptidase D)
- PIK3CA (phosphatidylinositol-4,5-bisphosphate 3-kinase catalytic subunit alpha)
- PLN (phospholamban)
- MAP2K1 (mitogen-activated protein kinase kinase 1)
- MAP2K2 (mitogen-activated protein kinase kinase 2)
- PSEN1 (presenilin 1)
- PSEN2 (presenilin 2)
- PTEN (phosphatase and tensin homolog)
- RAF1 (Raf-1 proto-oncogene, serine/threonine kinase)
- SCN5A (sodium voltage-gated channel alpha subunit 5)
- SDHA (succinate dehydrogenase complex flavoprotein subunit A)
- SDHB (succinate dehydrogenase complex iron sulfur subunit B)
- SDHC (succinate dehydrogenase complex subunit C)
- SDHD (succinate dehydrogenase complex subunit D)
- SGCD (sarcoglycan delta)
- SLCO2A1 (solute carrier organic anion transporter family member 2A1)
- TAT (tyrosine aminotransferase)
- TAFAZZIN (tafazzin, phospholipid-lysophospholipid transacylase)
- TERC (telomerase RNA component)
- TERT (telomerase reverse transcriptase)
- TGM1 (transglutaminase 1)
- TMPO (thymopoietin)
- TNFRSF1B (TNF receptor superfamily member 1B)
- TNNC1 (troponin C1, slow skeletal and cardiac type)
- TNNI3 (troponin I3, cardiac type)
- TNNT2 (troponin T2, cardiac type)
- TPM1 (tropomyosin 1)
- TTN (titin)
- COL14A1 (collagen type XIV alpha 1 chain)
- VCL (vinculin)
- CSRP3 (cysteine and glycine rich protein 3)
- AAAS (aladin WD repeat nucleoporin)
- TCAP (titin-cap)
- TP63 (tumor protein p63)
- TAF1A (TATA-box binding protein associated factor, RNA polymerase I subunit A)
- RECQL4 (RecQ like helicase 4)
- BAG3 (BAG cochaperone 3)
- ABCC9 (ATP binding cassette subfamily C member 9)
- SEC23B (SEC23 homolog B, COPII component)
- CAP2 (cyclase associated actin cytoskeleton regulatory protein 2)
- NEBL (nebulette)
- TXNRD2 (thioredoxin reductase 2)
- LDB3 (LIM domain binding 3)
- DOLK (dolichol kinase)
- NLRP1 (NLR family pyrin domain containing 1)
- LEMD3 (LEM domain containing 3)
- KANK2 (KN motif and ankyrin repeat domains 2)
- ABCA12 (ATP binding cassette subfamily A member 12)
- TINF2 (TERF1 interacting nuclear factor 2)
- ANKRD1 (ankyrin repeat domain 1)
- GMPPA (GDP-mannose pyrophosphorylase A)
- POMP (proteasome maturation protein)
- RTEL1 (regulator of telomere elongation helicase 1)
- TRPM4 (transient receptor potential cation channel subfamily M member 4)
- WRAP53 (WD repeat containing antisense to TP53)
- NOP10 (NOP10 ribonucleoprotein)
- FERMT1 (FERM domain containing kindlin 1)
- NHP2 (NHP2 ribonucleoprotein)
- MCOLN1 (mucolipin TRP cation channel 1)
- GATAD1 (GATA zinc finger domain containing 1)
- ALOXE3 (arachidonate epidermal lipoxygenase 3)
- TRAPPC11 (trafficking protein particle complex subunit 11)
- PRDM16 (PR/SET domain 16)
- PERP (p53 apoptosis effector related to PMP22)
- CARD14 (caspase recruitment domain family member 14)
- SRD5A3 (steroid 5 alpha-reductase 3)
- PPCS (phosphopantothenoylcysteine synthetase)
- CTC1 (CST telomere replication complex component 1)
- WNT10A (Wnt family member 10A)
- MYPN (myopalladin)
- NEXN (nexilin F-actin binding protein)
- TRPV3 (transient receptor potential cation channel subfamily V member 3)
- CERS3 (ceramide synthase 3)
- RBM20 (RNA binding motif protein 20)
- PNPLA1 (patatin like domain 1, omega-hydroxyceramide transacylase)
- NIPAL4 (NIPA like domain containing 4)
- KLLN (killin, p53 regulated DNA replication inhibitor)

Score below 0.1, mostly text-mined (20):
KLKB1 DSC3 EGFR EVPL FECH FLNA GABPA GJB3 IL1B NFE2L2 MAP2K7 RARA RARG RIEG2 TNXB KEAP1 DCPS IL22 RIPK4 PIGO
